Organism: Xenopus tropicalis
Source: Gene Ontology annotations
Aspect: molecular function
Evidence codes: IBA biological aspect of ancestor; IEA electronic annotation

Genes annotated directly (2):
- sephs1 (selenophosphate synthetase 1): enables, IEA; IBA
- sephs3 (selenophosphate synthetase 3): enables, IEA; IBA

GO term: selenide, water dikinase activity
Catalysis of the reaction: ATP + H2O + hydrogen selenide = AMP + 3 H+ + phosphate + selenophosphorate.
Identifier: GO:0004756
Synonyms: selenophosphate synthase activity
Parent terms: is a kinase activity; is a phosphotransferase activity, paired acceptors
